midbody
Caenorhabditis elegans, WormEnrichr library Anatomy GeneRIF Predicted zscore

Set type: genes predicted for the term from their co-expression with genes already linked to it

Genes (200):
afd-1, ama-1, apc-17, apr-1, arid-1, athp-1, athp-2, atm-1, attf-3, B0511.12, bltp-2, brf-1, C32D5.10, C50F2.2, cam-1, cbp-1, ccar-1, ccr-4, cdh-4, ced-5, chd-7, cip-2A, citk-1, citk-2, cmtr-1,
cnk-1, cnt-2, coh-1, csk-1, cyh-1, daf-15, dcap-2, depd-5, dgk-4, dhhc-8, dip-2, dna-2, dock-11, dpy-21, dpy-28, ecps-1, eel-1, egl-27, emb-5, evl-14, F33E11.3, F41H10.3, F54B3.1, F56C9.10, fcd-2,
fnip-2, gcn-2, gei-6, gex-3, glp-1, gsox-1, hcp-1, hcp-6, hecd-1, him-1, hmp-1, hmp-2, hmr-1, hrpu-1, hsr-9, icp-1, inpp-4B, ints-1, isw-1, jmjd-2, kin-4, lat-1, lem-2, let-363, let-418,
let-526, let-711, let-765, lex-1, lin-13, lin-36, lin-38, M03C11.3, M04F3.5, maco-1, magu-1, mask-1, mcd-1, mcm-2, mel-11, mel-28, mep-1, mes-4, mrck-1, mtm-3, nmy-2, npp-10, npp-14, npp-21, npp-3,
npp-6, npp-7, npp-8, nurf-1, par-4, phf-10, phkb-1, picd-1, pig-1, pis-1, plx-1, pole-1, ppm-1.D, pqe-1, pqn-20, pqn-41, pqn-59, pqn-65, pqn-87, prp-8, rbc-2, rbm-26, rbr-2, rga-4, rgr-1,
rict-1, rig-4, rin-1, rod-1, sam-10, sas-1, sax-2, sax-3, sax-7, scc-1, scc-2, scc-3, set-16, sftb-1, sin-3, sinh-1, smc-3, smc-4, smk-1, snf-6, snrp-200, sop-3, spat-3, spin-4, spr-5,
spt-5, src-1, srgp-1, ssl-1, sumv-1, sumv-2, sup-17, sur-2, swsn-4, swsn-7, T24B8.7, taf-1, taf-2, taf-6.2, tam-1, ten-1, tim-1, tlk-1, tmem-131, tol-1, top-2, tra-2, tres-1, trr-1, tsct-2,
ubr-5, ulp-2, unc-34, unc-40, unc-71, vab-1, vps-15, vps-50, W04A8.6, wnk-1, wve-1, xpo-1, Y38C1BA.1, Y48G1C.8, Y50D7A.8, Y53F4B.9, Y60A3A.11, Y75B8A.8, Y77E11A.7, Y79H2A.3, zfr-1, ZK688.5, znf-236, ztf-20, zyg-9
